# PGC 1ALPHA OVEREPXRESSION UP

Organism: Homo sapiens
Source: SignatureDB (Staudt laboratory)

Genes (27):
- ATP5PF
- ATP5MG
- ATP5PO
- COX5B
- COX6A2
- COX7A1
- COX7B
- COX7C
- CYC1
- CYCS
- NDUFA13
- NDUFA2
- NDUFA5
- NDUFA7
- NDUFA8
- NDUFB3
- NDUFB5
- NDUFB6
- NDUFC1
- NDUFS2
- NDUFS3
- NDUFS5
- SDHA
- SDHB
- UQCR10
- UQCRB
- UQCRC1
